GO term: chemical synaptic transmission
Species: Canis lupus familiaris
Database: Gene Ontology annotations
Description: The vesicular release of classical neurotransmitter molecules from a presynapse, across a chemical synapse, the subsequent activation of neurotransmitter receptors at the postsynapse of a target cell (neuron, muscle, or secretory cell) and the effects of this activation on the postsynaptic membrane potential and ionic composition of the postsynaptic cytosol. This process encompasses both spontaneous and evoked release of neurotransmitter and all parts of synaptic vesicle exocytosis. Evoked transmission starts with the arrival of an action potential at the presynapse.
Identifier: GO:0007268
Parent terms: is a anterograde trans-synaptic signaling
Child terms with annotated genes: synaptic transmission, dopaminergic (11); neurotransmitter secretion (51); neuron-neuron synaptic transmission (1); synaptic transmission, cholinergic (19); neuromuscular synaptic transmission (17); synaptic transmission, glutamatergic (25); synaptic transmission, GABAergic (17); synaptic transmission, glycinergic (2); spontaneous synaptic transmission (6); excitatory chemical synaptic transmission (1); inhibitory chemical synaptic transmission (1); chemical synaptic transmission, postsynaptic (41)
Aspect: biological process
Evidence codes: IBA biological aspect of ancestor; IEA electronic annotation; ISA sequence alignment

Genes annotated directly (1):
- KCNMA1 (potassium calcium-activated channel subfamily M alpha 1): involved in, ISA PMID:8973172

Genes annotated directly: involved in, IEA (40):
- PNOC (prepronociceptin)
- DOC2A (double C2 domain alpha)
- SV2B (synaptic vesicle glycoprotein 2B)
- RAPSN (receptor associated protein of the synapse)
- PDYN (prodynorphin)
- CEP89 (centrosomal protein 89)
- GRIN2A (glutamate ionotropic receptor NMDA type subunit 2A)
- APBA2 (amyloid beta precursor protein binding family A member 2)
- SLC12A6 (solute carrier family 12 member 6)
- NPR2 (natriuretic peptide receptor 2)
- PENK (proenkephalin)
- ELFN1 (extracellular leucine rich repeat and fibronectin type III domain containing 1)
- LOC483087 (disks large homolog 3-like)
- HTR4 (5-hydroxytryptamine receptor 4)
- PMCH (pro-melanin concentrating hormone)
- PRKCG (protein kinase C gamma)
- CACNA1B (calcium voltage-gated channel subunit alpha1 B)
- SLC12A5 (solute carrier family 12 member 5)
- SV2C (synaptic vesicle glycoprotein 2C)
- UNC13B (unc-13 homolog B)
- GRIN2B (glutamate ionotropic receptor NMDA type subunit 2B)
- GABRB2 (gamma-aminobutyric acid type A receptor subunit beta2)
- GLRB (glycine receptor beta)
- DLG1 (discs large MAGUK scaffold protein 1)
- SNCB (synuclein beta)
- SLC12A7 (solute carrier family 12 member 7)
- SNCA (synuclein alpha)
- SLC12A4 (solute carrier family 12 member 4)
- DLG2 (discs large MAGUK scaffold protein 2)
- GRM7 (glutamate metabotropic receptor 7)
- PTCHD1 (patched domain containing 1)
- CHRNB1 (cholinergic receptor nicotinic beta 1 subunit)
- DOC2B (double C2 domain beta)
- UNC13C (unc-13 homolog C)
- CHRNE (cholinergic receptor nicotinic epsilon subunit)
- CHRM2 (cholinergic receptor muscarinic 2)
- DLG4 (discs large MAGUK scaffold protein 4)
- A0A8I3NAH0
- SV2A (synaptic vesicle glycoprotein 2A)
- UNC13A (unc-13 homolog A)

Genes annotated directly: involved in, IBA; IEA (22):
SPG11, CHRM5, CHRM3, CHRM1, CACNA1E, CHRM4, HTR2C, CACNA1A, HTR2A, SNCG, APBA1, HRH3, SLC18A3, APBA3, HTR2B, EXOC4, NPY5R, ELFN2, HTR6, HRH4, HRH1, HRH2

Genes annotated directly: involved in, IBA (13):
GRIN1, HTR5A, A0A8I3NAA7, SYT6, ADRB3, HTR1E, LOC106560021, AGRN, SYT10, SYT3, CACNB2, HTR1F, HTR1A

Genes annotated directly: involved in, IEA; IBA (4):
- DLG3 (discs large MAGUK scaffold protein 3)
- HTR1B (5-hydroxytryptamine receptor 1B)
- HTR1D (5-hydroxytryptamine receptor 1D)
- HTR7 (5-hydroxytryptamine receptor 7)

Further genes annotated to more specific terms (130):
A0A8I3RTL1, ADORA2A, ANXA9, BEGAIN, CADPS, CADPS2, CHAT, CHRNA1, CHRNA10, CHRNA2, CHRNA3, CHRNA4, CHRNA5, CHRNA6, CHRNA7, CHRNA9, CHRNB2, CHRNB3, CHRNB4, CHRND, CHRNG, CNIH2, CNIH3, CPLX1, CPLX2,
CPLX3, CPLX4, CRH, CRHBP, DRD1, DRD2, DRD3, DRD4, DRD5, ERC1, ERC2, FCHSD1, FCHSD2, GABRA1, GABRA2, GABRA3, GABRA4, GABRA5, GABRB1, GABRB3, GABRD, GABRE, GABRG1, GABRG2, GABRG3,
GABRP, GABRQ, GLRA1, GLRA2, GLRA3, GLRA4, GRIA1, GRIA3, GRID1, GRID2, GRIK2, GRIK3, GRIK5, GRIN2C, GRIN2D, GRIN3A, GRIN3B, HAPLN4, INSYN1, INSYN2A, LIN7A, LIN7B, LIN7C, LRRK2, NAPA,
NAPB, NOTCH1, NPAS4, NR3C1, OTOF, P2RX1, P2RX2, P2RX3, P2RX4, P2RX5, P2RX6, P2RX7, PPFIA3, PVALB, RAB3A, RIC3, RIMBP2, RIMS1, RIMS2, RIMS3, RIMS4, RPH3A, RPH3AL, SLC17A6, SLC17A7,
SLC17A8, SLC5A7, SLC6A2, SLC6A5, SNAP23, SNAP25, SNAP29, SNAP47, SNAPIN, STX11, STX19, STX1B, STX2, STXBP2, STXBP3, SYN1, SYN2, SYN3, SYT1, SYT11, SYT12, SYT13, SYT2, SYT4, SYT5,
SYT7, SYT8, TH, TRPV1, VPS54
